# glial cell differentiation

Organism: Mus musculus
Source: Gene Ontology annotations
Aspect: biological process
Evidence codes: IBA biological aspect of ancestor; IDA direct assay; IEA electronic annotation; IGI genetic interaction; IMP mutant phenotype; ISO sequence orthology

The process in which a relatively unspecialized cell acquires the specialized features of a glial cell.

Genes annotated directly (27):
- Abcc1 (ATP-binding cassette, sub-family C member 1): involved in, ISO; IEA
- Arsg (arylsulfatase G): acts upstream of or within, IMP PMID:26975023
- Ascl1 (achaete-scute family bHLH transcription factor 1): acts upstream of or within, IGI with Neurod4 (occurs in rhombomere 4 ventricular layer; results in acquisition of features of oligodendrocyte) PMID:15976074
- Cdh2 (cadherin 2): involved in, IDA PMID:24952463
- Crb1 (crumbs family member 1, photoreceptor morphogenesis associated): acts upstream of or within, IMP PMID:25147295
- Dner (delta/notch-like EGF repeat containing): acts upstream of or within, IDA PMID:15965470; IMP PMID:15965470
- Dtx1 (deltex 1, E3 ubiquitin ligase): acts upstream of or within, IMP PMID:15965470 | involved in, IBA
- Erbb2 (erb-b2 receptor tyrosine kinase 2): involved in, ISO; IEA
- Fgf2 (fibroblast growth factor 2): acts upstream of or within, IMP PMID:12878680
- Fgf5 (fibroblast growth factor 5): acts upstream of or within, IMP PMID:12878680
- Fkrp (fukutin related protein): acts upstream of or within, IMP PMID:28039900
- Gap43 (growth associated protein 43): acts upstream of or within, IMP (occurs in cerebellum; results in acquisition of features of astrocyte) PMID:15234344; IMP (results in acquisition of features of astrocyte) PMID:15234344; IMP (results in acquisition of features of radial glial cell) PMID:15234344
- Igf1 (insulin-like growth factor 1): acts upstream of or within, IMP PMID:12574418
- Klf15 (Kruppel-like transcription factor 15): acts upstream of or within, IDA (occurs in spinal cord) PMID:19741146
- Metrn (meteorin, glial cell differentiation regulator): acts upstream of or within, IDA (occurs in dorsal root ganglion; results in acquisition of features of radial glial cell) PMID:15085178 | involved in, IBA
- Mmp24 (matrix metallopeptidase 24): involved in, IDA PMID:24952463
- Neurod4 (neurogenic differentiation 4): acts upstream of or within, IGI with Ascl1 (occurs in rhombomere 4 ventricular layer; results in acquisition of features of oligodendrocyte) PMID:15976074
- Nfib (nuclear factor I/B): involved in, IMP PMID:19961580
- Notch1 (notch 1): acts upstream of or within, IMP PMID:15965470 | involved in, IEA
- Nrg1 (neuregulin 1): acts upstream of or within, IMP PMID:12649319; IMP (occurs in skeletal musculature; results in acquisition of features of myelinating Schwann cell) PMID:16606832
- Pax2 (paired box 2): involved in, IMP PMID:8951055
- Pfkfb3 (6-phosphofructo-2-kinase/fructose-2,6-biphosphatase 3): acts upstream of or within, IMP PMID:35087090
- Phox2b (paired-like homeobox 2b): acts upstream of or within, IMP (occurs in pancreas; results in acquisition of features of glial cell) PMID:18506029
- Plp1 (proteolipid protein (myelin) 1): involved in, ISO
- Pou3f1 (POU domain, class 3, transcription factor 1): involved in, ISO
- Reln (reelin): acts upstream of or within, IMP PMID:12925587
- Tuba1a (tubulin, alpha 1A): involved in, IMP PMID:28687665

Further genes annotated to more specific terms (210):
Qki, Abl1, Ilk, Pmp22, Cntf, Id4, Lgi4, Nkx6-1, Pax6, Sos1, Ncmap, Pi4ka, Ifng, Olig1, Smarca4, Tenm4, Ptpn11, 9630013A20Rik, Cdkn2c, Ntf3, Enpp1, Trpc4, Itgam, Ano1, Nkx6-2,
Ntrk3, Itgb4, Phgdh, Vim, Mfsd8, Csf1r, Dusp10, Lrp1, Cdk5, Adora2a, Tnfrsf1a, Gcm1, Rhoa, Bnip3, Slc8a3, Ski, Ckap5, Sox8, Gpr17, Fpr3, Akt2, Nfix, Lamc3, Eif2b4, Myd88,
Ptprz1, S100b, Cd9, Slc25a46, Cul4b, Vps54, Tgfb1, Ccdc85c, Cadm4, Il1b, Prx, Smo, Sox13, Mapk1, Ncstn, Lef1, Nr3c1, Tspan2, Gstp1, Ulk4, Akt1, Tppp, Erbb3, Sirt2, Pard3,
Dag1, Eif2b3, Pdgfb, Ttc21b, Csk, Fpr2, S100a8, Gba1, Fgfr3, Eif2b1, Ror2, Map2k2, Eif2b5, Plec, Stat3, Raf1, Mag, Tal1, Map2k1, Lif, Wasf3, Myoc, Tcf7l2, Hes5, Hes1,
Ctnnb1, Nsun5, Col6a1, Cntn2, Sox10, Grk2, Otx2, Grb2, Nfe2l1, Bok, Kras, Dmd, Cntnap1, Hras, Olig2, Ager, Ror1, Hdac11, Mettl3, Vps13a, Grn, Adgrg6, Lrp6, Sox6, B4galt5,
Sox9, Arhgef10, Gm5849, Exoc4, Fa2h, Abca2, Ppp3r1, Dicer1, Ndp, Eif2b2, Pten, Nkx2-2, Mettl14, Ntrk2, Sox4, Gpc1, Gli3, S100a9, Naglu, Sox11, Ifngr1, Lamb2, Gpr157, Actr3, Gpm6b,
Cnp, Clu, Lama2, Tlr2, Zfp488, Id2, Eomes, Nf1, C1qa, Adam22, Egr2, Plpp3, Ptprj, Egfr, Sox5, Mxra8, Sh3tc2, Nlgn3, Emx1, Nrros, Ccdc39, Mdk, Ndrg1, Pou3f2, Cntn1,
Ercc2, B4galt6, Lpar1, Med12, Sod1, Eed, Mios, Pals1, Psen1, Cntnap2, Vtn, Mapk3, Gfap, Pick1, App, Nab2, Cspg5, Nkx2-1, Suz12, C5ar1, Trem2, Nfia, Shh, Nab1, Afdn,
Agt, Dll1, Zeb2, Drd1, Kcnj10, Myrf, Large1, Fgf10, Abl2, Tlr4

Identifier: GO:0010001
Synonyms: glia cell differentiation; neuroglia differentiation
Parent terms: is a cell differentiation; part of gliogenesis
Child terms with annotated genes: microglia differentiation (19); Schwann cell differentiation (52); glial cell fate commitment (18); glial cell development (145); astrocyte differentiation (69); oligodendrocyte differentiation (89); radial glial cell differentiation (16)
